all-trans-nonaprenyl-diphosphate synthase (geranyl-diphosphate specific) activity
Bos taurus, Gene Ontology annotations

Catalysis of the reaction: 7 isopentenyl diphosphate + (2E)-geranyl diphosphate = all-trans-nonaprenyl diphosphate + 7 diphosphate.

Identifier: GO:0052923
Parent terms: is a prenyl diphosphate synthase activity
Aspect: molecular function
Evidence codes: IEA electronic annotation

Genes annotated directly (2):
- PDSS1 (decaprenyl diphosphate synthase subunit 1): contributes to, IEA
- PDSS2 (decaprenyl diphosphate synthase subunit 2): contributes to, IEA
